Trigeminal Neuralgia
Homo sapiens, DisGeNET, all sources

UMLS: C0040997
Class: Disease or Syndrome

Score 0.3 or more (12):
- MAPK3 (mitogen-activated protein kinase 3)
- CALCA (calcitonin related polypeptide alpha)
- MAPK1 (mitogen-activated protein kinase 1)
- AIF1 (allograft inflammatory factor 1)
- FOS (Fos proto-oncogene, AP-1 transcription factor subunit)
- GFAP (glial fibrillary acidic protein)
- GRIN1 (glutamate ionotropic receptor NMDA type subunit 1)
- IL1B (interleukin 1 beta)
- PRKCG (protein kinase C gamma)
- MAPK8 (mitogen-activated protein kinase 8)
- MAPK9 (mitogen-activated protein kinase 9)
- TNF (tumor necrosis factor)

Score 0.1 to 0.3 (8):
- CDK5 (cyclin dependent kinase 5)
- CDK5R1 (cyclin dependent kinase 5 regulatory subunit 1)
- ERBB2 (erb-b2 receptor tyrosine kinase 2)
- NF2 (NF2, moesin-ezrin-radixin like (MERLIN) tumor suppressor)
- PDGFB (platelet derived growth factor subunit B)
- PRNP (prion protein (Kanno blood group))
- SMARCB1 (SWI/SNF related BAF chromatin remodeling complex subunit B1)
- SUFU (SUFU negative regulator of hedgehog signaling)

Score below 0.1, mostly text-mined (87):
BRCA1, EGFR, ESR1, BMP2, MTR, MVD, CRLF1, AZIN2, GADL1, ACLY, PARP1, AFP, JAG1, ALB, AR, BDNF, TSPO, CAD, CALM1, CALM2, CALM3, CALR, KRIT1, CHRM3, CPE,
CRK, MAPK14, CTAG1B, CTNNB1, CYP3A4, DDX3X, DHCR24, FGF2, HLA-B, IL6, JAK2, KRT14, LBP, MMP9, MUC1, MYC, NGFR, NME1, ORM2, P2RX3, P2RX7, SERPINE1, PIM1, SLC6A4, SMS,
STAT3, TAFAZZIN, TG, TIMP3, TP53, TP53BP1, TYR, AIMP2, TNFSF10, GRAP2, CASP8AP2, AHSA1, PPARGC1A, PANX1, RNF19A, POLDIP2, CD274, GPN3, VGLL1, FEV, TENM3, TRPV4, GATM, CAMKMT, TRPM3,
PPP1R2C, ANTXR2, RSS, PRIMA1, CTAG1A, MALAT1, MIR148A, MIR195, MIR324, MIR375, SNORD116@, CD24
